Disease: inborn error of immunity
Species: Homo sapiens
Database: GenCC gene-disease validity submissions
Identifier: MONDO:0003778

Genes (10):
- INO80 (INO80 complex ATPase subunit): moderate (autosomal recessive, PanelApp Australia) PMID:25312759
- RC3H1 (ring finger and CCCH-type domains 1): limited (autosomal dominant, PanelApp Australia) PMID:31636267
- LY96 (lymphocyte antigen 96): limited (autosomal recessive, PanelApp Australia) PMID:36462957
- NFATC1 (nuclear factor of activated T cells 1): moderate (autosomal recessive, PanelApp Australia) PMID:37249233
- TNFSF12 (TNF superfamily member 12): limited (autosomal dominant, PanelApp Australia) PMID:23493554
- STXBP3 (syntaxin binding protein 3): strong (autosomal recessive, PanelApp Australia) PMID:33891011
- TAOK2 (TAO kinase 2): limited (autosomal recessive, PanelApp Australia) PMID:28385331 PMID:29467497
- NFAT5 (nuclear factor of activated T cells 5): moderate (autosomal dominant, PanelApp Australia) PMID:25667416 PMID:36238298
- TRIM22 (tripartite motif containing 22): strong (autosomal recessive, PanelApp Australia) PMID:26836588
- TKFC (triokinase and FMN cyclase): moderate (autosomal recessive, PanelApp Australia) PMID:32004446
